microRNA set: ZC3HAV1
Species: Homo sapiens
Database: miEAA, NPInter mature

microRNAs (13):
hsa-miR-27b-3p, hsa-miR-3065-3p, hsa-miR-3074-3p, hsa-miR-3143, hsa-miR-4272, hsa-miR-4282, hsa-miR-548x-3p, hsa-miR-551b-3p, hsa-miR-571, hsa-miR-580-3p, hsa-miR-615-3p, hsa-miR-618, hsa-miR-96-3p
